# gga-miR-12282-5p

Organism: Gallus gallus
Source: miRDB v6.0
Method: targets predicted by MirTarget, scored from 50 to 100; a score above 80 is most likely real

Predicted targets, score 80 to 90 (5):
- BCL2L1 (BCL2 like 1)
- FOXP4 (forkhead box P4)
- OVOL3 (ovo like zinc finger 3)
- SOX12 (SRY-box 12)
- ST3GAL2 (ST3 beta-galactoside alpha-2,3-sialyltransferase 2)

Transcript models since retired from RefSeq, score 80 or more (5):
- XM_015278362
- XM_015278363
- XM_015296320
- XM_015297494
- XM_414866
